Organism: Bos taurus
Source: Gene Ontology annotations
Aspect: molecular function
Evidence codes: IBA biological aspect of ancestor; IEA electronic annotation; ISS sequence or structural similarity

Genes annotated directly (6):
- NAA10 (N-alpha-acetyltransferase 10, NatA catalytic subunit): contributes to, IEA | enables, IEA; ISS; IBA
- NAA11 (N-alpha-acetyltransferase 11, NatA catalytic subunit): enables, IEA; IBA
- NAA20 (N-alpha-acetyltransferase 20, NatB catalytic subunit): enables, IBA
- NAA30 (N-alpha-acetyltransferase 30, NatC catalytic subunit): enables, IEA; IBA
- NAA50 (N-alpha-acetyltransferase 50, NatE catalytic subunit): enables, ISS; IBA
- NAA60 (N-alpha-acetyltransferase 60, NatF catalytic subunit): enables, IEA; ISS; IBA

Further genes annotated to more specific terms (1):
NAA40

GO term: protein-N-terminal amino-acid acetyltransferase activity
Catalysis of the reaction: acetyl-CoA + an N-terminal L-alpha-aminoacyl-[protein] = CoA + H+ + N-terminal Nalpha-acetyl-L-alpha-aminoacyl-[protein].
Identifier: GO:0004596
Synonyms: acetyl-CoA:peptide alpha-N-acetyltransferase activity; acetyl-CoA:peptide nalpha-acetyltransferase activity; nalpha-acetyltransferase activity; peptide alpha-N-acetyltransferase activity; protein N-terminal acetyltransferase activity
Parent terms: is a protein N-acetyltransferase activity
Child terms with annotated genes: protein-N-terminal-alanine acetyltransferase activity (1); protein N-terminal-methionine acetyltransferase activity (4); protein N-terminal-serine acetyltransferase activity (2)
